Organism: Mus musculus
Source: Enrichr library miRTarBase 2017
Set type: experimentally supported targets of a microRNA
Resource: http://mirtarbase.mbc.nctu.edu.tw/

Genes (15):
- Btg2 (BTG anti-proliferation factor 2)
- Cd69 (CD69 antigen)
- Chm (CHM Rab escort protein)
- Cpeb1 (cytoplasmic polyadenylation element binding protein 1)
- Hand2 (heart and neural crest derivatives expressed 2)
- Il5ra (interleukin 5 receptor, alpha)
- Ncam2 (neural cell adhesion molecule 2)
- Rhbdl3 (rhomboid like 3)
- Stk10 (serine/threonine kinase 10)
- Tagap (T cell activation Rho GTPase activating protein)
- Tbx3 (T-box 3)
- Timcc (TIM double twin CX3C motif chaperone)
- Xylt2 (xylosyltransferase II)
- ZNF567
- Zpbp (zona pellucida binding protein)

Gene list: mmu-miR-363-3p
